Myocarditis
Homo sapiens, DisGeNET, all sources

UMLS: C0027059
Class: Disease or Syndrome

Score 0.3 or more (6):
- IL6 (interleukin 6)
- CRP (C-reactive protein)
- TNF (tumor necrosis factor)
- SLC22A3 (solute carrier family 22 member 3)
- SLC22A4 (solute carrier family 22 member 4)
- SLC22A5 (solute carrier family 22 member 5)

Score 0.1 to 0.3 (23):
IL10, IL17A, CTLA4, ACE, CXCR3, CXCL10, LCN2, CX3CL1, SPP1, IL22, ADRB2, CYP11B1, MIF, TNFRSF11B, STAT6, TNFSF11, TNFRSF11A, ICOS, ABCD1, GPX4, IL1B, PPA2, SLC2A10

Score below 0.1, mostly text-mined (256):
IFNG LGALS3 SMUG1 TLR4 CD274 IL4 IL1A STAT3 NLRP3 CXADR ATN1 IFNA1 IFNA13 IFNB1 NOS2 TLR3 TNNI3 TSPO CD68 CHRNA4 ESR1 GABPA GJA1 HMGB1 IL1RN
IL13 ITGAL ITGAM ITGB2 LGALS9 MMP2 MMP9 MT-CO2 NFE2L2 PDCD1 MAPK1 PTGS2 RAG1 REN CCL2 TXN NR1I2 IL37 TLR7 ISYNA1 IL33 MIR155 MIR98 MTCO2P12 ADRB1
AGT AKT1 AKT2 APC APEX1 FAS FASLG AQP4 ARR3 ARRB2 ARSB CXCR5 CA4 CASP3 CASR CD40 CLU CREBBP CRK CRMP1 MAPK14 CSF1 CSF2 CSF3 CTH
CTSB CX3CR1 CYP11B2 DMD DSC2 HBEGF EDN1 EIF4EBP1 MARK2 EPHB2 EPO ERBB4 ESR2 F2R F2RL1 F3 F5 FOXO3 FUT4 CBLIF GJA5 GCLC GLS GNAO1 GPX1
GRN GSR GZMB NRG1 HLA-DQA1 HLA-DQB1 HLA-DQB2 HMGA1 HMOX1 HSPA4 HSPB1 IDS IFNA2 IFNGR1 IFNGR2 IGHMBP2 IL3 CXCL8 TNFRSF9 ILK INS IRF1 IRF3 IRF5 ITGAX
ITK JAK2 KIT KLRB1 LAG3 MAS1 MB MBP MDK MEFV CXCL9 MSN MST1 MYBPC3 MYD88 MYH6 NCAM1 NUP98 PAWR PI3 PPARA PRKAR1A PRKCA PRKCB MAPK3
MAPK8 MAP2K7 PTPRC RAP1A RASGRF1 S100A8 S100A9 SLC2A1 SMN1 SMN2 SNRNP70 SOD1 SOS1 SPARC SPG7 TRIM21 SST STAT4 ADAM17 TACR3 MAP3K7 TEAD1 TFPI TGFB3 THBS2
THM THY1 TLR5 TNFAIP3 TRAF6 TTN UTRN VDR WNT1 WNT5A AIMP2 TFPI2 DENR ADAM9 APLN F2RL3 GRAP2 AIM2 ISG15 KEAP1 NR1I3 DNM1L EBI3 TRIM13 KLF2
CXCL13 AHSA1 FGL2 MORF4 RIPK3 RASSF1 KLRK1 DAPK2 RNF19A POLDIP2 SLC17A5 PDCD4 RABGEF1 NOX4 IL21R FOXP3 SCARA3 GDE1 GPRC5B IL17D TLR9 TREM1 TERF2IP SLC52A1 DEFB103B
MYDGF TMBIM1 NOD2 SLC52A2 HDAC11 BCL2L12 PRRT2 EMB TRIM69 PWAR1 TICAM1 DDX53 IL27 PPP1R42 PWAR4 MALAT1 MIR10A MIR148A MIR203A MIR21 MIR214 MIR215 MIR30A DEFB103A MIR146B
MIR181D CXADRP1 CCR2 MIR208B KLRC4-KLRK1 ORI6
